BHT-101
Homo sapiens, Harmonizome dataset COSMIC Cell Line Gene Mutation Profiles

Set type: cell line
Association: gene-cell line associations by mutation of gene in cell line
Measurement: gene mutation by data aggregation

Genes (345):
KIF19, MYNN, LNX2, PTPRN2, ADGRF1, WDR83, CTRB2, SHARPIN, DPPA3, LDHAL6A, CABLES2, SAMD4B, USO1, SSTR3, ZNF91, FLYWCH1, UNC13C, PCDHB11, TNPO1, COL2A1, VPS28, CYP4A11, KRTAP4-16, CLEC7A, IFT70B,
BCAT2, HLA-C, USP28, PLIN3, SACK1E, ARFGEF1, KYAT3, WDR35, E2F3, DOCK5, LNX1, RPL13A, TFE3, SAFB, SCN5A, DNAH11, SFXN1, PITPNM3, UBR3, NXPH1, TCL1A, MMP25, FAM86B2, TBC1D21, TDRD12,
MAP4K4, RBSN, KRTAP5-7, OXCT1, ZNF197, PPP6R1, MFSD6L, SLC35F5, BOD1L1, PCDHGA1, SYNGR2, CCDC112, TXNRD3, SP1, COG8, ANKRD13A, NFE2L3, PKP4, C2CD3, EEF2KMT, FLG, GSTA4, SPEG, MUC4, FBN3,
OR56A1, COL17A1, ARHGEF18, TBX22, HNRNPD, TEP1, KRTAP5-2, SYPL1, NOTCH2, SLC35F3, ATAD2, DSE, CHD4, KDM1B, PDE4DIP, PDLIM1, QRSL1, CD164, NUP133, PPFIBP2, LTBP4, ANXA3, SLC24A1, DCDC2B, CCDC9,
TMEM132D, RGL3, PRDM15, TLR9, CHML, SPNS3, WRNIP1, LRRC4C, POM121, SLC15A2, ZNF286A, THBD, TWSG1, ANKS3, KRT14, CFTR, FOXK1, GRID2, FBN2, ASPH, MGRN1, OTOGL, ADARB2, EPPK1, SPON1,
NIN, ALPI, FAT3, B3GNT6, ZNF337, RNF212, APLP1, COLGALT2, TMX1, KMT5C, KRTAP22-1, SCAF11, AMPD3, CYP4Z1, APLN, KCNS1, SLC22A20P, IMPA1, RUBCN, SLC38A8, BRAF, ABCC8, CADPS2, CHI3L2, TREX1,
NEURL4, GYS2, LIPT2, COL12A1, CNNM4, STX18, ASXL3, FNDC3B, FLII, KMT2E, PCDHGA4, NCOA7, ACSS3, FLVCR2, AKAP9, KRTAP1-5, CWF19L1, SACM1L, DISP1, ZIK1, ARL5A, UBR5, TECTA, DNAAF1, TM4SF1,
ZNF732, SLC25A16, KRTAP21-2, CNTNAP5, RNF6, HSF5, PDE1B, UBQLN1, SLC25A31, KCTD14, RMDN2, EVA1A, SCARF1, PCSK7, ADGRF2P, SIL1, AHNAK2, HPR, DNALI1, PARP3, MTR, GPATCH11, RELL2, PTGFRN, PKNOX1,
SRPK2, MAGED1, CDC16, DYNC2H1, ANO2, SLC1A3, ANKRD36C, SCAPER, CDS1, DYRK2, SLC7A2, POGZ, APC, CFAP44, TMEM121, PSMD2, FSBP, ALDH16A1, CCDC90B, TTN, CHST4, SANBR, NIBAN2, PLEC, CENPI,
COL6A3, ANKRD13D, ATP8B1, SLC35B4, ABCA12, CHST14, MASP1, LIPN, OR5T3, UHRF1, NDST4, SLC5A7, CBFA2T2, SLC4A3, TM6SF2, DENND1C, STK17A, ALK, DCAF16, KIAA0319, PURG, ALPK2, ARHGAP17, PLA2G4E, PEX1,
TRIO, MYO7B, TBK1, TP53, ZNF132, VWA2, NMNAT1, PHTF1, EMC4, FSTL4, VPS13D, PAQR7, LILRA2, ILF2, HLA-B, MTMR7, SFXN4, KRTAP4-12, LRP1, UBAP2L, IDH1, FARS2, CECR2, HLTF, MYO15A,
USP34, PRKD1, OXTR, KATNIP, EPHA8, AHCY, HPSE, NCAPG2, KIF22, KDM4D, ADGRE4P, AP4B1, KIF4B, SLC9A5, CBLC, PCDH15, SCP2, AP5Z1, NBAS, AGFG2, KANK2, PRMT2, TSPAN32, ADAM12, F5,
RASGRP4, PCDH19, EVI5, GALNT18, PLXNB1, SLC35E3, TMEM94, TCFL5, FHOD3, PRSS42P, CCDC22, BRSK2, PLEKHB1, QSER1, ABCG8, TRPM3, TCHH, DNAJC3, AOX1, MUC21, CARD6, PKP3, QRICH2, ANKRD11, TFAP2D,
LARS1, ABCF2, AAAS, P3H2, MUC17, HS3ST3B1, ZNF695, OR2AP1, BEND2, PZP, NUMA1, NRP2, GGT7, SLC6A20, PTPRA, ATM, VPS13B, PLEKHS1, DLEC1, UBE2V2
